Organism: Homo sapiens
Source: ChEA3 tissue library, circulatory
Content: genes co-expressed with the factor in samples of this tissue

Co-expressed genes (300):
THAP7, NDUFS8, CDPF1, ZFAND2B, SELENOO, COMMD5, NMRAL1, APRT, NUBP2, OGFOD2, ALKBH4, TMEM11, CTU1, CCDC106, ATG4B, SHARPIN, GEMIN7, RAC3, LENG1, THOC6, PAXX, DGCR6L, MRPL2, MRPL28, NME3,
ZBTB48, TUSC2, ATP5F1D, MON1A, BBLN, ARMC7, MRPL38, RPP25L, TRADD, ZFTRAF1, RP4-583P15.15, TFPT, GFER, MCAT, GADD45GIP1, ZGPAT, TMUB1, COMTD1, MZT2A, BAD, ZDHHC12, TEX264, RBM42, MIF4GD, ENDOG,
FAM110A, ALKBH7, IDH3G, VPS28, RPL13, TMEM187, FO538757.1, PANK4, STARD10, MOB2, ENKD1, B9D1, TAFAZZIN, BORCS8-MEF2B, RGS19, MLST8, FDX2, BCAT2, MACROD1, FAM50A, MPND, CXXC1, OXLD1, CCDC102A, MRPS18A,
CPTP, SLC2A8, OTUB1, SMPD2, CLPP, ZNF581, ATPAF2, TPRN, POLR2H, TPGS1, JMJD8, MRPS34, ZNF775, PRR7, SDHAF1, PUSL1, DRG2, RABGGTA, ELP5, DECR2, MAP1LC3A, NDUFB11, DCXR, ST6GALNAC4, AC002398.9,
PPP1R35, CUEDC2, SYNGR2, GPS1, FAM174C, TIMM13, HAGHL, SSNA1, AK1, PIN1, TMEM161A, DALRD3, SARS2, ECH1, MZT2B, C1orf35, TMEM54, SNORC, RBM38, RFNG, RNF166, ESS2, ARL16, MRPL41, MTX1,
MRPL55, DNAL4, DUS1L, RPUSD1, VPS37D, ZNF428, TRAPPC5, RNF208, CCDC137, ANAPC11, EIF3K, ZNF580, ZNHIT2, FLYWCH2, FAHD2A, ZNF837, ADAT3, AUP1, RASSF7, C16orf95, ZNF787, ANTKMT, THAP4, DDRGK1, MIEN1,
MRPS12, ZNF653, KPTN, NAA80, LIME1, TMEM177, RPL18, SIRT7, HYAL3, SF3B5, TRABD, PPCDC, STK32C, NOSIP, ZNF524, SLX9, FAHD2CP, CDC34, UQCC3, SAC3D1, FDXR, GAS2L1, NAA10, CHMP6, ZNF446,
NTHL1, PTRH1, TMEM160, CEP131, TARBP2, ECI1, PPM1J, YDJC, PTOV1, UBALD2, TPRA1, MRPL43, SIRT6, RITA1, TMEM102, DNLZ, PEX16, RPS15, POMT1, PYM1, SAMD10, E4F1, GAMT, CCDC85B, MCRIP1,
SPSB3, PXMP2, LAGE3, CCDC51, SDHAF2, EFNA3, FAU, SIGIRR, GPR137, PEX14, R3HCC1, NAT14, B3GALT6, GPKOW, HCFC1R1, C1orf159, TRAPPC6A, ABHD8, STK16, TSEN54, SLC9A5, PGAP2, MAP2K2, LAMTOR4, PEX10,
TCF25, MRPL10, FLAD1, NELFB, STUB1, PSCA, PRKRIP1, NFKBIL1, RFXANK, METTL26, GLI4, MYG1, CAPG, TMEM222, F12, NDUFA11, MIIP, KAT2A, ABHD14A, RHOD, HES4, AP4M1, ERCC1, WRAP73, CSNK1G2,
ZNF784, SH3GLB2, BLOC1S1, ATP2A1, ZNF205, SLX1A, CCDC22, POLR2E, RNASEH2C, RILP, RPS19, SCO2, PEX39, ACD, MOSPD3, NOL12, TMEM79, ETV2, RNF126, WASH7P, CPSF4, PRPF31, CDK5, PIERCE1, C8orf82,
UBALD1, RP9P, ARAF, ACOT8, DDX49, KCTD17, RCE1, ZNF768, MTG1, DEDD2, DBNDD1, EMC6, TECRP1, PHPT1, EOLA2, FASTK, CCS, CYSRT1, UNC119, PGP, BCS1L, SLC25A39, ZNF511, NPRL2, SPATA2L

Transcription factor: THAP3 (THAP domain containing 3)
